Gene list: Myelodysplasia
Species: Homo sapiens
Database: Enrichr library DisGeNET
Set type: genes associated with a disease
Resource: https://www.disgenet.org

Genes (93):
- NFKB1 (nuclear factor kappa B subunit 1)
- TBC1D9 (TBC1 domain family member 9)
- HRAS (HRas proto-oncogene, GTPase)
- CD36 (CD36 molecule (CD36 blood group))
- PAFAH1B1 (platelet activating factor acetylhydrolase 1b regulatory subunit 1)
- BCORL1 (BCL6 corepressor like 1)
- APAF1 (apoptotic peptidase activating factor 1)
- JAK2 (Janus kinase 2)
- CXXC5 (CXXC finger protein 5)
- FLT3 (fms related receptor tyrosine kinase 3)
- TFRC (transferrin receptor)
- KMT2A (lysine methyltransferase 2A)
- IRS2 (insulin receptor substrate 2)
- GSTT1 (glutathione S-transferase theta 1)
- POMP (proteasome maturation protein)
- SRP72 (signal recognition particle 72)
- ABCB1 (ATP binding cassette subfamily B member 1)
- FBXW4 (F-box and WD repeat domain containing 4)
- SLCO6A1 (solute carrier organic anion transporter family member 6A1)
- GATA1 (GATA binding protein 1)
- IL5 (interleukin 5)
- WAS (WASP actin nucleation promoting factor)
- SRF (serum response factor)
- GATA2 (GATA binding protein 2)
- GSTK1 (glutathione S-transferase kappa 1)
- WT1 (WT1 transcription factor)
- IL3 (interleukin 3)
- TP53 (tumor protein p53)
- KITLG (KIT ligand)
- NPM1 (nucleophosmin 1)
- SDS (serine dehydratase)
- SIN3A (SIN3 transcription regulator family member A)
- EPO (erythropoietin)
- CSF2 (colony stimulating factor 2)
- UBL7-DT (UBL7 divergent transcript)
- HLA-DPB1 (major histocompatibility complex, class II, DP beta 1)
- ENPEP (glutamyl aminopeptidase)
- CDKN2B (cyclin dependent kinase inhibitor 2B)
- HLA-E (major histocompatibility complex, class I, E)
- NUP214 (nucleoporin 214)
- DEK (DEK proto-oncogene)
- CD14 (CD14 molecule)
- FANCB (FA complementation group B)
- HPGDS (hematopoietic prostaglandin D synthase)
- CSF3 (colony stimulating factor 3)
- SBDS (SBDS ribosome maturation factor)
- ZFPM2 (zinc finger protein, FOG family member 2)
- HMGA2 (high mobility group AT-hook 2)
- TNF (tumor necrosis factor)
- ETV6 (ETS variant transcription factor 6)
- CCR7 (C-C motif chemokine receptor 7)
- BCR (BCR activator of RhoGEF and GTPase)
- HFE (homeostatic iron regulator)
- ATRX (ATRX chromatin remodeler)
- NCAM1 (neural cell adhesion molecule 1)
- DNMT1 (DNA methyltransferase 1)
- THPO (thrombopoietin)
- MPL (MPL proto-oncogene, thrombopoietin receptor)
- RPL22 (ribosomal protein L22)
- RUNX1 (RUNX family transcription factor 1)
- MCM3AP (minichromosome maintenance complex component 3 associated protein)
- COX8A (cytochrome c oxidase subunit 8A)
- FECH (ferrochelatase)
- CDA (cytidine deaminase)
- MECOM (MDS1 and EVI1 complex locus)
- EZH2 (enhancer of zeste 2 polycomb repressive complex 2 subunit)
- TGFBI (transforming growth factor beta induced)
- PRSS27 (serine protease 27)
- SF3B1 (splicing factor 3b subunit 1)
- ELANE (elastase, neutrophil expressed)
- KIT (KIT proto-oncogene, receptor tyrosine kinase)
- CD34 (CD34 molecule)
- IL18 (interleukin 18)
- DAP (death associated protein)
- MLF1 (myeloid leukemia factor 1)
- DROSHA (drosha ribonuclease III)
- CSF1R (colony stimulating factor 1 receptor)
- RUNX1T1 (RUNX1 partner transcriptional co-repressor 1)
- MSH2 (mutS homolog 2)
- SRSF2 (serine and arginine rich splicing factor 2)
- IRF1 (interferon regulatory factor 1)
- TET2 (tet methylcytosine dioxygenase 2)
- DICER1 (dicer 1, ribonuclease III)
- DLK1 (delta like non-canonical Notch ligand 1)
- YWHAE (tyrosine 3-monooxygenase/tryptophan 5-monooxygenase activation protein epsilon)
- DLL1 (delta like canonical Notch ligand 1)
- USB1 (U6 snRNA biogenesis phosphodiesterase 1)
- IL6 (interleukin 6)
- ASXL1 (ASXL transcriptional regulator 1)
- AADAC (arylacetamide deacetylase)
- FOXP1 (forkhead box P1)
- IGF1 (insulin like growth factor 1)
- BCOR (BCL6 corepressor)
